Relations of Homo sapiens PAPPA in MSigDB transcription factor motif sets, through Pathway Commons

PAPPA has its expression controlled by ALX1; BPTF; CDX2; FOXC1; FOXF2; FOXN1; FOXO1; FOXO4; GATA1; JUN; MAZ; PAX4; PAX8; PBX1; RUNX1; TFCP2; TRAF4; ZNF384.